Organism: Bos taurus
Source: Gene Ontology annotations
Aspect: biological process
Evidence codes: IBA biological aspect of ancestor; IEA electronic annotation; ISS sequence or structural similarity

Genes annotated directly (2):
- PPIA (peptidylprolyl isomerase A): involved in, ISS
- NME5 (NME/NM23 family member 5): involved in, IBA

Genes annotated directly: involved in, IEA (6):
- BAG5 (BAG cochaperone 5)
- HSPB1 (heat shock protein family B (small) member 1)
- MAPK7 (mitogen-activated protein kinase 7)
- NFE2L2 (NFE2 like bZIP transcription factor 2)
- NOL3 (nucleolar protein 3)
- SIRT1 (sirtuin 1)

Further genes annotated to more specific terms (7):
PRKN, PARK7, WNT1, PYCR1, IL10, AKT1, HIF1A

GO term: negative regulation of oxidative stress-induced intrinsic apoptotic signaling pathway
Any process that stops, prevents or reduces the frequency, rate or extent of an oxidative stress-induced intrinsic apoptotic signaling pathway.
Identifier: GO:1902176
Synonyms: down regulation of intrinsic apoptotic signaling pathway in response to oxidative stress; down-regulation of intrinsic apoptotic signaling pathway in response to oxidative stress; downregulation of intrinsic apoptotic signaling pathway in response to oxidative stress; negative regulation of intrinsic apoptotic signaling pathway in response to oxidative stress
Parent terms: is a regulation of oxidative stress-induced intrinsic apoptotic signaling pathway; is a negative regulation of intrinsic apoptotic signaling pathway
Regulates: negatively regulates intrinsic apoptotic signaling pathway in response to oxidative stress
Child terms with annotated genes: negative regulation of oxidative stress-induced neuron intrinsic apoptotic signaling pathway (7); negative regulation of intrinsic apoptotic signaling pathway in response to hydrogen peroxide (2)
